Organism: Homo sapiens
Source: Harmonizome
Disease- or phenotype-causing gene mutations for heritable human diseases or phenotypes curated from biomedical publications

holoprosencephaly-7: PTCH1
holoprosencephaly-3: SHH
trismus-pseudocamptodactyly syndrome: MYH8
[histidinemia]: HAL
  A histidine metabolism disease that involves a deficiency of the enzyme histidase. (Human Disease Ontology, DOID_0060168)
aspartylglucosaminuria: AGA
  OMIM mapping confirmed by DO. [SN]. (Human Disease Ontology, DOID_0050461)
treacher collins syndrome 3: POLR1C
hypophosphatasia, infantile: ALPL
kabuki syndrome 2: KDM6A
nicolaides-baraitser syndrome: SMARCA2
kabuki syndrome 1: KMT2D
treacher collins syndrome 1: TCOF1
schopf-schulz-passarge syndrome: WNT10A
choroideremia: CHM
  OMIM mapping confirmed by DO. [SN]. (Human Disease Ontology, DOID_9821)
?globozoospermia: GOPC
  Any structural anomaly of the acrosome resulting in a round sperm head. (Human Phenotype Ontology, HP_0012205)
geroderma osteodysplasticum: GORAB
atransferrinemia: TF
  OMIM mapping confirmed by DO. [SN]. (Human Disease Ontology, DOID_0050649)
manitoba oculotrichoanal syndrome: FREM1
holoprosencephaly-4: TGIF1
biotinidase deficiency: BTD
  A multiple carboxylase deficiency that involves a deficiency in biotinidase. (Human Disease Ontology, DOID_856)
nasu-hakola disease: TREM2, TYROBP
  Nasu-Hakola disease (NHD), also referred to as polycystic lipomembranous osteodysplasia with sclerosing leukoencephalopathy (PLOSL), is a rare inherited leukodystrophy characterized by progressive presenile dementia associated with recurrent bone fractures due to polycystic osseous lesions of the lower and upper extremities. (Orphanet Rare Disease Ontology, Orphanet_2770)
?stomatocytosis i: STOM
hyperglycinuria: SLC36A2, SLC6A19, SLC6A20
  An increased concentration of glycine in the urine. (Human Phenotype Ontology, HP_0003108)
holoprosencephaly-8: HPE8
pseudohypoparathyroidism ia: GNAS
acrokeratosis verruciformis: ATP2A2
  OMIM mapping confirmed by DO. [SN]. (Human Disease Ontology, DOID_0050606)
pseudohypoparathyroidism ib: GNAS
pyropoikilocytosis: SPTA1
  A form of severe hemolytic anemia characterized by erythrocyte morphology reminiscent of that seen in patients after a thermal burn. (Human Phenotype Ontology, HP_0004839)
trigonocephaly 2: FREM1
bowen-conradi syndrome: EMG1
  OMIM mapping confirmed by DO. [SN]. (Human Disease Ontology, DOID_0050684)
apert syndrome: FGFR2
  A synostosis that results_in craniosynostosis and syndactyly. (Human Disease Ontology, DOID_12960)

Collection: OMIM Gene-Disease Associations
